methylthiotransferase activity
Macaca mulatta, Gene Ontology annotations

Catalysis of the addition of a methylthioether group (-SCH3) to a nucleic acid or protein acceptor.

Identifier: GO:0035596
Synonyms: MTTase
Parent terms: is a alkylthioltransferase activity
Child terms with annotated genes: tRNA-2-methylthio-N(6)-dimethylallyladenosine(37) synthase activity (1); tRNA (N(6)-L-threonylcarbamoyladenosine(37)-C(2))-methylthiotransferase activity (1)
Aspect: molecular function
Evidence codes: IEA electronic annotation

Genes annotated directly (2):
- CDK5RAP1 (CDK5 regulatory subunit associated protein 1): enables, IEA
- CDKAL1 (CDK5 regulatory subunit associated protein 1 like 1): enables, IEA
